Organism: Homo sapiens
Source: HGNC gene groups

Members (5):
- SYNE2 (spectrin repeat containing nuclear envelope protein 2)
- SYNE1 (spectrin repeat containing nuclear envelope protein 1)
- KASH5
- SYNE4 (spectrin repeat containing nuclear envelope family member 4)
- SYNE3 (spectrin repeat containing nuclear envelope family member 3)

Gene group: KASH domain containing
KASH domains are conserved C-terminal protein regions less than ~30 amino acids. KASH is an acronym for Klarsicht, ANC-1, Syne Homology. KASH domains always follow a transmembrane domain. Most proteins containing KASH domains are thought to be involved in the positioning of the nucleus in the cell. KASH domains interact with proteins containing SUN domains in the space between the outer and inner nuclear membranes to bridge the nuclear envelope, and may transfer force from the nucleoskeleton to the cytoplasmic cytoskeleton and enable mechanosensory roles in cells. KASH proteins are thought to largely localize to the outer nuclear membrane, although there are reports of inner nuclear membrane localization of some KASH protein isoforms. References: PMID:30995155, PMID:16237665, PMID:25720065.
Identifier: HGNC group 2010
Parent terms: subgroup of Linker of nucleoskeleton and cytoskeleton complex subunits
